Gene set: Retrograde Transport At Trans-Golgi-Network R-HSA-6811440
Species: Homo sapiens
Database: Enrichr library Reactome 2022
Set type: genes taking part in a curated pathway
Resource: https://reactome.org/download-data

Genes (48):
AKR1B10, ARFIP2, ARFRP1, COG1, COG2, COG3, COG4, COG5, COG6, COG7, COG8, GCC1, GCC2, GOLGA1, GOLGA4, IGF2R, M6PR, NAA30, NAA35, NAA38, NAPG, NAPSA, NSF, PLIN3, RAB43,
RAB6A, RAB6B, RAB9A, RAB9B, RABEPK, RGPD1, RHOBTB3, RIC1, SCOC, STX10, STX16, STX6, SYS1, TGOLN2, TMF1, USP6NL, VAMP3, VAMP4, VPS51, VPS52, VPS53, VPS54, VTI1A
